protein serine/threonine phosphatase activity (GO:0004722)
Caenorhabditis elegans, WormEnrichr library Coexpression Predicted GO Molecular Function 2018

Set type: genes predicted for the term from their co-expression with genes already linked to it

Genes (83):
ceh-38 ags-3 panl-3 atg-18 let-70 peli-1 lsy-22 pbrm-1 rsp-8 hmg-1.2 gsp-2 cdc-25.2 lag-1 saps-1 zen-4 epg-7 snap-1 ensa-1 pig-1 ubc-9 ksr-1 let-526 htz-1 dpy-27 dpff-1
orc-2 asd-1 atf-6 goa-1 cyb-3 spk-1 lsy-2 alg-2 ubc-3 rbr-2 Y57G11C.33 unc-108 ash-2 ekl-4 cbp-1 cyy-1 rsp-4 zfp-1 exc-4 atf-7 pap-1 mei-1 sup-17 sop-2 cap-2
rsp-6 nrde-3 jmjd-2 ran-1 pola-1 epc-1 inx-3 mbk-2 lgg-2 cam-1 sor-1 pkn-1 hrpa-1 hsf-1 dct-1 arf-1 snx-27 kin-19 cap-1 mom-5 zer-1 cks-1 ced-9 nsy-1 cyb-1
csk-1 let-92 ogt-1 wnk-1 egl-27 his-72 cdl-1 lin-26
